DAAM1 (Homo sapiens): relations recorded in MSigDB transcription factor motif sets

DAAM1 has its expression controlled by ATF3; CDX2; CEBPG; ESRRA; FOXA2; FOXJ2; GCM1; HNF1A; KLF12; MAZ; MYOG; NHLH1; ONECUT1; PAX4; POU2F1; REPIN1; SOX9; SP1; TCF12; TCF3; TFAP4; UBP1; ZIC2.